# neuronal stem cell population maintenance

Organism: Homo sapiens
Source: Gene Ontology annotations
Aspect: biological process
Evidence codes: IEA electronic annotation; IEP expression pattern; ISS sequence or structural similarity

Any process in by an organism or tissue maintains a population of neuronal stem cells.

Genes annotated directly (7):
- DLL1 (delta like canonical Notch ligand 1): involved in, IEP PMID:19682396; ISS; IEA
- HES1 (hes family bHLH transcription factor 1): involved in, IEP PMID:19682396; IEA
- HES5 (hes family bHLH transcription factor 5): involved in, IEP PMID:19682396; IEA
- JAG1 (jagged canonical Notch ligand 1): involved in, IEP PMID:19682396
- NOTCH1 (notch receptor 1): involved in, IEP PMID:19682396
- SOX2 (SRY-box transcription factor 2): involved in, ISS
- SRRT (serrate, RNA effector molecule): involved in, ISS

Genes annotated directly: involved in, ISS; IEA (5):
YME1L1 CDH2 MMP24 PROX1 REST

Identifier: GO:0097150
Parent terms: is a stem cell population maintenance
